Organism: Mus musculus
Source: miEAA, GO Annotations indirect mature

microRNAs (82):
- mmu-miR-709
- mmu-miR-466d-5p
- mmu-miR-7a-5p
- mmu-miR-466l-5p
- mmu-miR-1195
- mmu-miR-181a-5p
- mmu-miR-344f-3p
- mmu-miR-7b-5p
- mmu-miR-133a-3p
- mmu-miR-29b-3p
- mmu-miR-29c-3p
- mmu-miR-466m-3p
- mmu-miR-17-5p
- mmu-miR-1907
- mmu-miR-3064-5p
- mmu-miR-15a-5p
- mmu-miR-466i-5p
- mmu-miR-145a-5p
- mmu-miR-329-3p
- mmu-miR-337-3p
- mmu-miR-24-3p
- mmu-miR-568
- mmu-miR-686
- mmu-miR-34b-5p
- mmu-miR-3089-5p
- mmu-miR-223-3p
- mmu-miR-291a-3p
- mmu-miR-139-5p
- mmu-miR-294-5p
- mmu-miR-335-3p
- mmu-miR-3059-5p
- mmu-miR-448-5p
- mmu-miR-3472
- mmu-miR-377-3p
- mmu-miR-3087-3p
- mmu-miR-295-5p
- mmu-miR-466o-3p
- mmu-miR-31-5p
- mmu-miR-362-5p
- mmu-miR-27a-3p
- mmu-miR-1199-5p
- mmu-miR-340-5p
- mmu-miR-875-3p
- mmu-miR-541-5p
- mmu-miR-743a-3p
- mmu-miR-26a-5p
- mmu-miR-370-3p
- mmu-miR-511-5p
- mmu-miR-466k
- mmu-miR-327
- mmu-miR-1950
- mmu-miR-1948-3p
- mmu-miR-1930-5p
- mmu-miR-324-3p
- mmu-miR-1896
- mmu-miR-497a-5p
- mmu-miR-3085-3p
- mmu-miR-691
- mmu-miR-3470a
- mmu-miR-199a-5p
- mmu-miR-129-5p
- mmu-miR-3470b
- mmu-miR-466f-3p
- mmu-miR-149-5p
- mmu-miR-743b-3p
- mmu-miR-362-3p
- mmu-miR-96-5p
- mmu-miR-322-5p
- mmu-miR-466i-3p
- mmu-miR-136-5p
- mmu-miR-182-5p
- mmu-miR-9-5p
- mmu-miR-425-5p
- mmu-miR-195a-5p
- mmu-miR-3082-5p
- mmu-miR-224-5p
- mmu-miR-470-5p
- mmu-miR-29a-3p
- mmu-miR-186-5p
- mmu-miR-16-5p
- mmu-miR-15b-5p
- mmu-miR-298-5p

microRNA set: protein localization to organelle (GO:0033365)
